# cytoskeletal motor activity

Organism: Candida parapsilosis CDC317
Source: Gene Ontology annotations
Aspect: molecular function
Evidence codes: IEA electronic annotation

Generation of force resulting in movement, for example along a microfilament or microtubule, or in torque resulting in membrane scission or rotation of a flagellum. The energy required is obtained either from the hydrolysis of a nucleoside triphosphate or by an electrochemical proton gradient (proton-motive force).

Genes annotated directly (3):
- MYO2 (myosin 2): enables, IEA
- MYO1 (myosin 1): enables, IEA
- MYO5 (myosin 5): enables, IEA

Further genes annotated to more specific terms (4):
CPAR2_106730, KAR3, KIP2, KIP3

Identifier: GO:0003774
Parent terms: is a molecular_function
Child terms with annotated genes: microfilament motor activity (1); microtubule motor activity (4)
